Organism: Saccharomyces cerevisiae S288C
Source: Saccharomyces Genome Database phenotype annotations

Genes whose perturbation gives this phenotype (1):
- RRI1 (COP9 signalosome catalytic subunit RRI1): null, classical genetics, zinc deficiency PMID:24164706

Phenotype: vegetative growth: decreased rate (zinc sulfate)
Parent terms: is a vegetative growth: decreased rate
